Relations of Homo sapiens MUCL3 in curated interaction databases, through Pathway Commons

MUCL3 interacts with APP (BioGRID) [PMID 21832049].